Organism: Homo sapiens
Source: MSigDB 2026.2.Hs, GO biological process

Members (88):
ACVR1 ADAM8 ADORA1 AHSG ANO6 APCS APOL2 ASS1 BTK C2CD4A C2CD4B CCR7 CD6 CEBPB CREB3L3 CRP CTNNBIP1 DNASE1 DNASE1L3 EDNRB ELANE EPO F12 F3 F7
FCER1A FCGR1A FCGR1BP FCGR2A FCGR2B FCGR2C FCGR3A FCGR3B FFAR2 FFAR3 FUT7 GATA3 GSTP1 HLA-E HPSE IGHE IGHG1 IL10RB IL1B IL1RN IL22 IL22RA1 IL6 IL6R IL6ST
INS ITIH4 KLKB1 LBP LCN2 LRP1 MBL2 MIR302E MIR92A1 NLRP3 NLRP6 NPFF NPY NPY5R ORM1 ORM2 OSM OSMR PARK7 PLA2G2D PLSCR1 PRNP PTGER3 PTGES PTGS2
SCN11A SELENOS SIGIRR SOD3 STAT3 TAC1 TFRC TNF TNFRSF11A TNFSF11 TNFSF4 VNN1 ZP3

Gene list: GOBP_ACUTE_INFLAMMATORY_RESPONSE
acute inflammatory response
Exact source: GO:0002526
